GO term: DNA-templated transcription elongation
Species: Homo sapiens
Database: Gene Ontology annotations
Description: The extension of an RNA molecule after transcription initiation and promoter clearance at a DNA-dependent RNA polymerase promoter by the addition of ribonucleotides catalyzed by an RNA polymerase.
Identifier: GO:0006354
Synonyms: DNA-dependent transcription, elongation; DNA-templated transcription, elongation; transcription elongation, DNA-dependent; transcriptional elongation, DNA-dependent
Parent terms: is a RNA biosynthetic process; part of DNA-templated transcription
Child terms with annotated genes: maintenance of transcriptional fidelity during transcription elongation (1); transcription elongation by RNA polymerase I (13); transcription elongation by RNA polymerase II (61); transcription elongation by mitochondrial RNA polymerase (1)
Aspect: biological process
Evidence codes: EXP inferred from experiment; IBA biological aspect of ancestor; IDA direct assay; IEA electronic annotation; NAS non-traceable author statement

Genes annotated directly (4):
- ELL3 (elongation factor for RNA polymerase II 3): involved in, IDA PMID:10882741
- SUPT5H (SPT5 homolog, DSIF elongation factor subunit): involved in, IEA
- AFF1 (ALF transcription elongation factor 1): involved in, EXP PMID:22547686; IBA
- TCEA2 (transcription elongation factor A2): involved in, NAS PMID:8566795

Genes annotated directly: involved in, IBA (5):
AFF2, AFF3, AFF4, POLR2B, POLR3B

Further genes annotated to more specific terms (66):
- ADRM1 (ADRM1 26S proteasome ubiquitin receptor)
- ASF1A (anti-silencing function 1A histone chaperone)
- ASF1B (anti-silencing function 1B histone chaperone)
- BRD2 (bromodomain containing 2)
- BRD3 (bromodomain containing 3)
- CDC73 (cell division cycle 73)
- CDK9 (cyclin dependent kinase 9)
- CTDP1 (CTD phosphatase 1)
- CTR9 (CTR9 component of Paf1/RNA polymerase II complex)
- EAF1 (ELL associated factor 1)
- EAF2 (ELL associated factor 2)
- ELL (elongation factor for RNA polymerase II)
- ELL2 (elongation factor for RNA polymerase II 2)
- ELOA (elongin A)
- ELOA2 (elongin A2)
- ELOB (elongin B)
- ELOF1 (elongation factor 1)
- ELP2 (elongator acetyltransferase complex subunit 2)
- ENY2 (ENY2 transcription and export complex 2 subunit)
- EPOP (elongin BC and polycomb repressive complex 2 associated protein)
- ERCC3 (ERCC excision repair 3, TFIIH core complex helicase subunit)
- GLYR1 (glyoxylate reductase 1 homolog)
- GTF2F1 (general transcription factor IIF subunit 1)
- GTF2F2 (general transcription factor IIF subunit 2)
- HIRA (histone cell cycle regulator)
- IWS1 (interacts with SUPT6H, CTD assembly factor 1)
- LEO1 (LEO1 component of Paf1/RNA polymerase II complex)
- PAF1 (PAF1 component of Paf1/RNA polymerase II complex)
- PCID2 (PCI domain containing 2)
- POLR1A (RNA polymerase I subunit A)
- POLR1B (RNA polymerase I subunit B)
- POLR1C (RNA polymerase I and III subunit C)
- POLR1D (RNA polymerase I and III subunit D)
- POLR1E (RNA polymerase I subunit E)
- POLR1F (RNA polymerase I subunit F)
- POLR1G (RNA polymerase I subunit G)
- POLR1H (RNA polymerase I subunit H)
- POLR2A (RNA polymerase II subunit A)
- POLR2C (RNA polymerase II subunit C)
- POLR2D (RNA polymerase II subunit D)
- POLR2E (RNA polymerase II, I and III subunit E)
- POLR2F (RNA polymerase II, I and III subunit F)
- POLR2G (RNA polymerase II subunit G)
- POLR2H (RNA polymerase II, I and III subunit H)
- POLR2I (RNA polymerase II subunit I)
- POLR2J (RNA polymerase II subunit J)
- POLR2K (RNA polymerase II, I and III subunit K)
- POLR2L (RNA polymerase II, I and III subunit L)
- POLR2M (RNA polymerase II subunit M)
- RAD54L2 (RAD54 like 2)
- RTF1 (RTF1 homolog, Paf1/RNA polymerase II complex component)
- SART3 (spliceosome associated factor 3, U4/U6 recycling protein)
- SETD2 (SET domain containing 2, histone lysine methyltransferase)
- SKIC8 (SKI8 subunit of superkiller complex)
- SOX10 (SRY-box transcription factor 10)
- SSRP1 (structure specific recognition protein 1)
- SUPT16H (SPT16 homolog, facilitates chromatin remodeling subunit)
- SUPT4H1 (SPT4 homolog, DSIF elongation factor subunit)
- SUPT6H (SPT6 homolog, histone chaperone and transcription elongation factor)
- TCEA1 (transcription elongation factor A1)
- TCEA3 (transcription elongation factor A3)
- TCEANC (transcription elongation factor A N-terminal and central domain containing)
- TCEANC2 (transcription elongation factor A N-terminal and central domain containing 2)
- TEFM (transcription elongation factor, mitochondrial)
- USP15 (ubiquitin specific peptidase 15)
- ZMYND11 (zinc finger MYND-type containing 11)
